source
Homo sapiens, Harmonizome dataset GeneRIF Biological Term Annotations

Set type: biological term
Association: gene-biological term associations from literature-supported statements describing functions of genes
Measurement: association by literature curation

Genes (236):
SERPINF1, FCGR3A, GNLY, CHRNB4, IL32, HRAS, ITGA2B, NT5E, AGT, STAT6, GSTM1, CCL11, MMP9, KISS1, TRH, NPPA, S100B, PPARG, HLA-G, IFNA2, SOD2, MTHFR, SLC1A2, TNFAIP6, IL22,
MIR23A, TLR2, CYP3A4, ANGPT1, CYP17A1, IL13, CYBB, NEU1, ACTN2, RELA, AFP, ADCY10, DUOX1, IL15RA, ARVCF, NPPB, DPP4, PTGS1, MICA, TGFB2, GLTP, CTF1, IL17A, CHIT1, TGFB1,
GATC, APOBEC3G, NFE2L2, SLC16A1, SOST, STAR, RSPH9, SNCA, MDK, KLRC1, CXCL8, IDH1, MMP1, TYMP, NAMPT, CCN1, SULT1A1, MYO7A, AGRP, MIR93, AQP1, PADI4, IL1B, IGFBP3, TP53,
HTOR, IL10, NNMT, APOBEC3B, PADI2, IL5, IDO1, TPH2, KLRB1, APOE, CD163, SHMT1, POLE, CDK4, IGF1, GLTPP1, APP, HLA-B, DRD2, CXCL2, IL6, IL17F, NOX4, CCN2, CHI3L1,
CD4, INHA, PTP4A3, EFNB2, HIF1A, MMP12, IL15, TLR10, BCL2, BMP7, HMGB1, PPARA, CKM, TLR4, TYMS, A3GALT2, TNFSF13B, MPO, APOA1, TMC1, INHBB, SPOCK2, CHGA, IL1RN, PTEN,
PDGFB, NOX1, EPO, TNF, ICAM1, S100A9, UCP2, DKK1, HOXA13, POLG, SLC25A5, USH2A, TNNI3, BDNF, SLPI, POR, PPP1R1B, HTT, MCAM, POMC, EGFR, GJA4, ERAP2, MAPK1, IFNB1,
CMA1, SLC2A1, FABP4, HLA-A, CHRNA6, IL3, MAPK14, OSM, MOCS3, ITGAM, SHH, HGF, SLC25A6, IL4, VEGFA, RETN, BAX, ADIPOQ, LGALS9, PRNP, SLC25A4, RAC1, DMC1, NPM1, TFPI,
NOS1, MYD88, TIMP2, APOA5, IL24, TNFSF15, CYP2C9, PPARGC1A, DAZL, MMP2, PFKFB2, SLC6A15, LGI4, IL7, ARG1, PPBP, GSTT1, F13A1, LGALS3, HK2, IL25, ARG2, LEPR, SERPINE2, FLCN,
SERPINE1, NOS2, IL33, NRAS, JAK2, PTGS2, SPP1, OGT, IL1A, LGALS1, FOXP3, PECAM1, TPSAB1, VEGFC, PTX3, AOC3, ABCC6, PLK1, AKT1, CCL5, UCP3, FGF23, GRN, PROM1, IFNG,
GHRL, HSD11B1, PVR, CCL20, ITGB3, CXCL10, RARRES2, F3, FLT1, NEK2, SMAD4
